Relations of Homo sapiens COL8A2 in curated interaction databases, through Pathway Commons

COL8A2 interacts with ARL13B (BioGRID) [PMID 32296183]; ATP6V0E1 (BioGRID) [PMID 32296183]; BSND (BioGRID) [PMID 32296183]; COL12A1 (BioGRID) [PMID 33961781]; COL14A1 (BioGRID) [PMID 26186194, 28514442, 33961781]; COL18A1 (BioGRID) [PMID 26186194, 28514442, 33961781]; COL2A1 (BioGRID) [PMID 26186194, 28514442, 33961781]; COL4A2 (BioGRID) [PMID 26186194, 28514442]; COL4A5 (BioGRID) [PMID 28514442, 33961781]; COL4A6 (BioGRID) [PMID 28514442]; COL5A1 (BioGRID) [PMID 26186194, 28514442, 33961781]; COL6A1 (BioGRID) [PMID 33961781]; COL6A2 (BioGRID) [PMID 33961781]; COL8A1 (BioGRID/HPRD) [PMID 2029894, 9705353]; COLEC12 (BioGRID) [PMID 26186194, 28514442, 33961781]; COLGALT2 (BioGRID) [PMID 26186194, 28514442, 33961781]; CREB3L1 (BioGRID) [PMID 32296183]; CRTAP (BioGRID) [PMID 26186194, 28514442, 33961781]; CYB5R3 (BioGRID) [PMID 32296183]; DARS2 (BioGRID) [PMID 32296183]; FAM209A (BioGRID) [PMID 32296183]; FKBP14 (BioGRID) [PMID 26186194, 28514442, 33961781]; FN1 (BioGRID) [PMID 26186194, 28514442, 33961781]; FNDC9 (BioGRID) [PMID 32296183]; GPR152 (BioGRID) [PMID 32296183].
COL8A2 interacts with GPX8 (BioGRID) [PMID 32296183]; HSPA5 (BioGRID) [PMID 33961781]; KLHL8 (BioGRID) [PMID 33961781]; LMNA (BioGRID) [PMID 24623722]; MUC1 (BioGRID) [PMID 32296183]; MVP (BioGRID) [PMID 33961781]; P3H1 (BioGRID) [PMID 26186194, 33961781]; P4HA2 (BioGRID) [PMID 26186194, 28514442, 33961781]; PARP4 (BioGRID) [PMID 33961781]; PEX12 (BioGRID) [PMID 32296183]; PLEKHO1 (BioGRID) [PMID 32296183]; PLOD2 (BioGRID) [PMID 33961781]; PRNP (BioGRID) [PMID 36543142]; SGTA (BioGRID) [PMID 25416956]; TFAM (BioGRID) [PMID 32296183]; TMX2 (BioGRID) [PMID 32296183].
COL8A2 is in a complex with COL8A1 (IntAct) [PMID 1916105, 14681455, 17876790].